GO term: negative regulation of secretion
Species: Rattus norvegicus
Database: Gene Ontology annotations
Description: Any process that stops, prevents, or reduces the frequency, rate or extent of the controlled release of a substance from a cell or a tissue.
Identifier: GO:0051048
Synonyms: down regulation of secretion; down-regulation of secretion; downregulation of secretion
Parent terms: is a regulation of secretion; is a negative regulation of transport
Regulates: negatively regulates secretion
Child terms with annotated genes: negative regulation of peptide secretion (80); negative regulation of gamma-aminobutyric acid secretion (6); negative regulation of icosanoid secretion (4); negative regulation of gastric acid secretion (5); negative regulation of mucus secretion (6); negative regulation of pancreatic juice secretion (5); negative regulation of bile acid secretion (2); negative regulation of secretion by cell (216); negative regulation of saliva secretion (4); negative regulation of defecation (2)
Aspect: biological process
Evidence codes: IMP mutant phenotype; ISO sequence orthology; TAS traceable author statement

Genes annotated directly (5):
- Egf (epidermal growth factor): involved in, ISO
- Erbb3 (erb-b2 receptor tyrosine kinase 3): involved in, ISO
- Gnai3 (G protein subunit alpha i3): involved in, TAS PMID:8524874
- Npy2r (neuropeptide Y receptor Y2): involved in, IMP PMID:11408607
- Nrg1 (neuregulin 1): involved in, ISO

Further genes annotated to more specific terms (237):
Abat, Abcc8, Abr, Acsl4, Acvr1c, Ada, Adipoq, Adora1, Adra2a, Adra2c, Adtrp, Agtr2, Anxa1, Anxa5, Apoe, Asic1, Atp5pf, Atp9a, Bcr, Bmp8a, Braf, C5, Cartpt, Cbarp, Ccn3,
Ccr2, Cd200, Cd300a, Cd74, Cd84, Cdk5, Ceacam1, Chga, Cnr1, Crh, Crhbp, Crhr1, Crhr2, Cry1, Cry2, Cyp51, Drd2, Drd3, Drd4, Edn1, Edn2, Edn3, ENSRNOG00000063623, ENSRNOG00000066432, Entpd1,
Eny2, Epha5, Erp29, F2r, Fam3d, Ffar4, Fgf23, Fkbp1b, Fmr1, Foxf1, Foxo1, Frmd4a, Fst, Gabbr1, Gal, Gck, Ggcx, Ghrl, Ghsr, Gja1, Gnai1, Gnai2, Gnao1, Gnaq, Gnaz,
Gpr39, Grm7, Hadh, Hdac1, Hmgcr, Hmox1, Hrh2, Hrh3, Htr1a, Htr1b, Htr6, Htr7, Idh2, Idua, Ifnb1, Igfbp3, Il11, Il12a, Il12b, Il13ra2, Il1b, Il1rapl1, Il1rn, Il6, Inha,
Inhbb, Ins2, Irs1, Jagn1, Kalrn, Kcnb1, Kcnj11, Kcnk9, Kcnq1, Klf7, Lep, Lgals5, Lif, LOC100360522, Madd, Maob, Map4k4, Midn, Mir146a, Mir199a2, Mir19a, Mir19b1, Mir19b2, Mir30c1, Mir30c2,
Mir33, Mir93, Mtnr1a, Mtnr1b, Mup4l1, Myo5a, Nckap1l, Ndufaf2, Neo1, Neurog1, Nf1, Nmb, Nme4, Nmu, Nmur1, Nos1, Notch1, Npff, Npsr1, Npvf, Npy, Npy1r, Npy5r, Nr1h3, Nucb2,
Oprk1, Oprm1, Osm, Oxct2a, P2ry1, P2ry12, Pde1c, Pde3b, Pde4c, Pde8b, Pfkl, Pim3, Pnkd, Pou5f1, Pparg, Ppp1r9a, Ppp3ca, Prkg1, Prkn, Psmd9, Ptger1, Ptger2, Ptger3, Ptger4, Ptgs1,
Ptpmt1, Ptpn11, Pyy, Rab11fip1, Rab11fip3, Rab11fip5, Rab33b, Rab7a, Rabgef1, Rap1a, Rap1b, Rest, Rhbdf1, Rhbdf2, Rplp1, Rptor, Rsad2, RT1-CE5, Sct, Septin5, Sergef, Sirt1, Sirt4, Slc30a1, Snca,
Spi1, Srcin1, Srebf1, Srrm3, Sstr1, Sstr2, Sstr3, Stk39, Stxbp3, Stxbp5l, Syt1, Syt11, Syt4, Sytl4, Tacr2, Tbc1d1, Tcp11, Tff2, Tifab, Tnf, Tnfrsf1a, Tnfrsf1b, Tp53, Trh, Trim9,
Tspo, Ucn, Ucn2, Ucp2, Uts2, Vamp3, Vamp8, Vps4b, Vsnl1, Wnk1, Wnk3, Wnk4
